# neuromast primordium migration

Organism: Danio rerio
Source: FishEnrichr library Phenotype GeneRIF
Set type: genes linked to the term through PubMed papers that mention both

Genes (10):
hdac1, snai1b, dusp6, tgfb1a, cxcl12a, lef1, sulf1, canx, prnpa, smad5
